Organism: Homo sapiens
Source: ChEA3 tissue library, breast
Content: genes co-expressed with the factor in samples of this tissue

Co-expressed genes (300):
RP11-374M1.10, SUPT20HL1, AC016696.1, TSEN15P3, RP11-12D5.3, RP11-347H15.6, SYF2P1, TOMM22P3, OR10B1P, RP11-113D6.3, PRSS3P5, WBP1LP11, RP11-457P14.6, IGHV3-54, CTBP2P3, RP11-788A1.1, PITX3, RP11-158C21.2, IFNA5, KRTAP9-12P, HTR1A, RPL12P40, ZACNP1, RPL12P45, JPH3,
FTLP16, MYO1H, RPL30P6, KRTAP12-4, RP1-144C9.2, RP11-643N23.2, RP11-758I14.2, FKBP4P8, RP5-1014O16.1, OR5F2P, SLC6A18, SDHCP1, AC006326.3, SLC22A11, CNN2P1, RP4-620E11.5, SLC66A2P1, SOX21, AC114783.1, REM2, NAP1L4P2, OR7A10, OR7E97P, H1-7, KCNV2,
RP11-350E12.5, CHCHD4P5, PPY, RP11-136I13.1, RPL23AP3, CLIC4P3, RPL6P2, IL27, KRTAP10-12, CD300C, OR2J3, KRT3, OR51A5P, CFL1P8, RP6-29D12.2, OR10H5, OR13J1, RP11-139E19.2, PSMA3P1, KRT18P14, HMGN2P21, GLRA4, GPHB5, MTND4P8, OR6C75,
RP11-368M16.6, ACTL7A, PRM2, GSTM2P1, TRGV5P, LETM1P2, GEMIN8P3, TSEN2P1, OR5M3, TEX44, TMEM38A, FKBP4P7, KRT35, RP11-832N8.1, RPL23AP83, AC005255.6, DEFT1P, GK2, RP11-566K19.8, RPL12P18, ERVW-2, TRBV7-2, RP11-328P23.2, RPL36AP33, RPL17P35,
RP11-320P11.1, TMEM59L, TRBV29OR9-2, MYBPC3, CYCSP44, CDH16, PRM3, PHOX2A, RABGEF1, CYCSP40, RP4-673D20.3, RP11-216M21.8, STOML1, SLC29A4P1, PAICSP2, AL356806.3, ASIP, RP11-629P16.1, LRRC3C, OR2AG2, FAM25BP, LCN8, SLC5A11, RP11-388E23.3, RP11-535I24.2,
ZNRF4, RP11-160N1.8, OR6L1P, ATP6V1E1P1, SLC25A5P9, MAPKAPK5P1, CNIH2, C20orf202, RPN1, OR7H1P, RP11-336N8.2, SPATA31F3, ADGRB2, RAB6B, SOX3, RPSAP65, RP11-767C4.1, NTRK1, OR8D2, GS1-388B5.3, NYNRIN, OR7E19P, RP11-497H16.7, MBL3P, TNP2,
CTD-2021A8.2, TRBV10-3, TNFRSF8, SCRT1, CTD-2571E19.3, KIR2DS4, C11orf87, OR9Q2, OR7E154P, OR14K1, RP11-203F10.1, RP11-415K20.1, RP11-340I6.5, APOBR, CTD-2195M18.2, SRRM4, MAGEE2, TRBV20OR9-2, SAGE3P, RPS17P8, SLC6A2, RPL12P43, EGLN1P1, NKX6-1, FTLP4,
QRFP, KIF4B, SCN2B, ESPNL, SLX9P3, FGD2, CD40, RP11-146D12.5, CYP11B2, PPP2R2B, TARS2P1, SLC25A47P1, RP11-364M6.1, RP11-561N12.5, ZSCAN1, OR2T35, YPEL4, CTD-2026D23.1, GAST, OR51V1, CDV3P1, RPL23AP72, AC012354.8, RP11-1166P10.6, DKKL1P1,
OR8R1P, SIGLEC20P, MAFA, CICP11, RUNDC3B, IGHV1-24, CDRT15, TRIM60P19, CCM2L, RPL35AP35, RP11-77O7.1, BSN, DNAH17, DBX1, PRPF40B, PHKG1P2, RP4-756H11.4, GPR148, RP11-555K2.2, CHCT1, BHLHE23, FAM153CP, RP11-629O4.1, ALG1L12P, ASMT,
RP1-95L4.4, ABC12-47964100C23.1, RPL23AP41, ARF1P3, CD101, TEX26, RP1-319M7.2, PAICSP3, USP17L5, RP4-593M8.1, PROK1, HNRNPDLP4, NPAS4, RP11-814E24.3, SLC22A25, GPC5, RPS2P1, RPL23AP12, LUZP2, TRBV11-3, RP11-613E4.4, CTD-2587H24.1, ABCC6P2, RP11-478C1.8, RP11-344N17.12,
OR2Y1, SIGLEC1, VPS37D, KASH5, DOCK11P1, FAM166AP10, TPT1P8, RCC2P4, ATP5MC2P1, DGKG, TEX13D, NTN1, SUMO2P3, HGH1, PRDM10, SFRP5, ERP29P1, RP11-568K15.2, OR8A1, RP11-219H23.2, CCDC63, HRK, TMEM179, RP11-385J1.3, PCMTD1P2,
ALX1, HMGB3P23, RP11-740N7.4, RP11-639F1.3, AC118758.1, GARIN5B, ABHD17AP9, RP11-149F8.4, SOX8, OR51T1, RHBG, SLC25A6P1, OR7A15P, ISM2, ANKRD23, WAS, OR1E1, GPR142, OR1S2, RPL5P11, OR10Q2P, GHRHR, OR4C11, RP11-86K22.1, RP4-635E18.9

Transcription factor: DPF1 (double PHD fingers 1)
